phosphate ion transport
Gallus gallus, Gene Ontology annotations

The directed movement of phosphate ions into, out of or within a cell, or between cells, by means of some agent such as a transporter or pore.

Identifier: GO:0006817
Parent terms: is a inorganic anion transport
Child terms with annotated genes: phosphate ion transmembrane transport (9); sodium-dependent phosphate transport (2)
Aspect: biological process
Evidence codes: IEA electronic annotation

Genes annotated directly: involved in, IEA (4):
- SLC20A1 (solute carrier family 20 member 1)
- SLC20A2 (solute carrier family 20 member 2)
- SLC34A1 (solute carrier family 34 member 1)
- SLC34A2 (solute carrier family 34 member 2)

Further genes annotated to more specific terms (7):
ANKH, SLC25A10, SLC25A3, SLC37A1, SLC37A4, VDR, XPR1
